Organism: Rattus norvegicus
Source: Rat Genome Database disease ontology annotations
Evidence codes: ISO sequence orthology

Genes annotated directly (1):
- Elfn1 (extracellular leucine-rich repeat and fibronectin type III domain containing 1): ISO from OMIM; ISO from ClinVar PMID:24312227

Disease: Dursun-Ozgul neurodevelopmental syndrome
An autosomal recessive intellectual developmental disorder characterized by varying degrees of developmental disability, epilepsy, and movement disorders that has material basis in homozygous mutation in the ELFN1 gene on chromosome 7p22.
Identifier: DOID:0070792
Synonyms: DONDS
Parent terms: is a autosomal recessive intellectual developmental disorder
